MP_PERSISTENT_TRIGEMINAL_ARTERY
Mus musculus, MSigDB 2026.2.Mm, Mammalian Phenotype Ontology

failure of the trigeminal artery, the artery that supplies the basilar artery with blood during development, to regress

Exact source: MP:0020500

Members (14):
- 4933434E20Rik
- Adamts3 (ADAM metallopeptidase with thrombospondin type 1 motif 3)
- Atp11a (ATPase, class VI, type 11A)
- Brd2 (bromodomain containing 2)
- Cert1 (ceramide transporter 1)
- Cir1
- Cmip (c-Maf inducing protein)
- Npat (nuclear protein in the AT region)
- Nsun2 (NOL1/NOP2/Sun domain family member 2)
- Polb (polymerase (DNA directed), beta)
- Prrc2b (proline-rich coiled-coil 2B)
- Psph (phosphoserine phosphatase)
- Sh3pxd2a (SH3 and PX domains 2A)
- Smg9 (SMG9 nonsense mediated mRNA decay factor)
